Organism: Mus musculus
Source: Gene Ontology annotations
Aspect: biological process
Evidence codes: ISO sequence orthology

Genes annotated directly (1):
- Snca (synuclein, alpha): involved in, ISO

GO term: negative regulation of dopamine uptake involved in synaptic transmission
Any process that stops, prevents, or reduces the frequency, rate or extent of the directed movement of dopamine into a presynaptic neuron or glial cell.
Identifier: GO:0051585
Synonyms: down regulation of dopamine uptake involved in synaptic transmission; down-regulation of dopamine uptake involved in synaptic transmission; downregulation of dopamine uptake involved in synaptic transmission; negative regulation of dopamine import involved in synaptic transmission
Parent terms: is a negative regulation of neurotransmitter uptake; is a regulation of dopamine uptake involved in synaptic transmission
Regulates: negatively regulates dopamine uptake involved in synaptic transmission
